# Intermediate maple syrup urine disease ORPHA:268162

Organism: Homo sapiens
Source: Enrichr library Orphanet Augmented 2021
Set type: genes associated with a disease
Resource: http://www.orphadata.org/

Genes (104):
ABHD18, ACADM, ACADSB, ACAT1, AFG1L, AGL, ALDH5A1, ALDH6A1, ALG10B, ANKRD46, APPL1, AUH, BCKDHA, BCKDHB, BKGD, BRWD1, C17orf75, CARF, CBR4, CDC40, CLPX, CLYBL, COX18, CPEB3, CRBN,
CUL5, DBT, DHTKD1, DIS3L, DNAJC19, DTWD2, ELP2, EPM2A, EPS15, ETFDH, FBXL4, FBXO3, GCFC2, GFM1, GTPBP10, HBS1L, HIBCH, ICE2, KIAA1143, KLHL24, LMBRD2, LYRM7, MCCC1, METTL14, METTL15,
MIA3, MIGA1, MKLN1, MMUT, MRPL42, MRPS30, MTO1, NADK2, NAPEPLD, NDUFA5, NDUFA9, NDUFB5, NDUFS1, NNT, NSUN6, NUBPL, OMA1, PAAF1, PAIP2B, PCCA, PCCB, PDHB, PEX1, PIGP, PMPCB,
PPM1K, PTCD2, PTCD3, PTGR2, PTPN4, RMDN1, RMND5A, RO60, SAR1B, SCAI, SEPSECS, SHPRH, SIRT5, SMIM8, STAU2, STX17, TCAIM, THAP5, THAP6, TMEM106B, TMEM192, TSNAX, TUBE1, UFL1, ZBTB44,
ZNF181, ZNF573, ZNF680, ZYG11B
